# visualization

Organism: Homo sapiens
Source: Harmonizome dataset GeneRIF Biological Term Annotations
Set type: biological term
Association: gene-biological term associations from literature-supported statements describing functions of genes
Measurement: association by literature curation

Genes (20):
AQP1, BMP2, CD99, CHAT, CHST6, EDNRA, EGF, EIF5A, GSN, HNF4A, IGF1R, ITCH, JUN, MAPT, RPA1, SLC6A2, SSTR2, TERF2, TGFBI, TOMM20
